Organism: Homo sapiens
Source: GTRD 20.06 (part 2 of 5)
Method: at least one ChIP-seq meta-cluster of the factor in the promoter, -1000 to +100 bp from the transcription start site

Bound genes, continued:
KIF20B CSTF3 KRTAP9-6 RASAL2 SDK1-AS1 ENSG00000253582 CEACAM6 STAM-DT TRIM23 RTL8A DPH7 RPL7AP77 KIF5C ENSG00000226965 FANCD2OS TEAD4 GPR157 MAML3 ENSG00000262633 EVA1A ENSG00000176510 TSPAN1 MAMDC2 AC008663.1 LINC02226
FAM193B ZNF383 DCAF8-DT LINC01342 RILP MTDH AK7 B3GALT5 AC005696.1 NSMAF GGT6 ENSG00000249069 ENSG00000279363 DTL LINC00951 MFSD6 NLRP10 AC110285.5 GRIFIN RBM6 MPHOSPH10P1 BEND3 ENSG00000279602 NSD1 ENTPD3-AS1
AC004233.1 SQOR AL139246.4 PLPP4 ENSG00000270604 RASA1 SLC25A37 DUX4L17 MT-TC TCTN1 PTRHD1 MED1 MAPKAPK3 RBM7 PIP5K1B SMG9 CMTR1 KLK12 SYT1 RHBDD2 SPRYD3 LINC02661 TRIM6-TRIM34 LINC00216 EEF1DP4
ENSG00000250602 SLC51B LEPR B3GLCT GLB1L2 PAIP1 LINC02210-CRHR1 GGNBP2 WDR5B NCBP2 ENSG00000235563 ZNF226 ENSG00000273269 PPP2R3C BTN2A3P SNX16 COG7 GBA1 CYP27B1 NEDD9 TP53TG5 WDR59 EIF3F ZNF585A RBM43
ECT2 THAP3 ADTRP MTARC2 REEP5 STIP1 TEFM FAAH ENSG00000271482 XPR1 TUFM RNVU1-3 AC073323.1 DAW1 RECQL SEC23A SNORD38B SMYD3-AS1 ENSG00000248587 ZNF646 SPTBN5 LYRM9 ENSG00000237265 UBTD1 PSME2P3
CALY NARF C1orf220 ESCO1 ENSG00000259349 BRSK2 MIR4446 FAM234B NRM ENSG00000254732 ZNF83 TMPRSS11D ACTN1 ENSG00000235151 SWT1 ZNF705A USP47 AASDH BIRC5 LTBP4 PTPN18 PRKAB1 CIT ENSG00000263020 LOC107984010
CFLAR-AS1 RPL36P1 ZFHX2 SAE1 ENSG00000276667 TPGS2 CKAP2L PLEKHG4 FAS AP001437.1 CDC42EP4 STX18-AS1 FTO RPS16 ENSG00000250522 CT66 TP53BP2 AC002310.4 ZBTB37 YEATS4 ENSG00000256514 ATP13A1 NSFL1C TIMP3 ARFGEF2
EPS8L1 LOC100422399 AC005332.1 ATPSCKMT IFT52 RNF186 ATP1B1 ATP5MG MOB3C SLC2A12 AL359878.1 LTBP2 USP30 TGFBI ZNF407 C1orf53 AC106799.1 PROM2 KLHL22 PDE8A PLOD2 GFI1 RNU6-197P PSMD2 PIF1
TXNL1 KANSL1-AS1 RPUSD4 ABHD4 EME2 REPIN1-AS1 RAB36 FASTK COX15 TRUB2 ENSG00000279908 IREB2 GDE1 FBXO24 DGCR6L GGT7 MINDY2-DT RNVU1-2 AL139420.2 KDM4A SLMAP SHARPIN SMAD6 ENSG00000224032 ZNF682
TDRD5 AL157392.5 RNF144B DLX5 CCDC59 PSMB9 SLC16A3 GPBP1 RNFT1 VARS2 GRB2 CCNL1 TRIML1 VPS54 ALAS1 DNAJC25 DNAJC5B DUSP18 ZNF575 CST9 DVL3 FAM185A AL033384.1 ENSG00000231622 ENSG00000271335
AC069185.1 RPL23A ENSG00000267432 NLRX1 LINC01133 MAP2K3 RPS25 SHMT2 DDX39B RN7SL570P ACP3 DPYSL2 DUSP5 SCNN1G RBX1 MIR4320 C19orf81 ZNF747-DT SYNPO2L SH3PXD2B UBL3 ENSG00000167459 AC073842.1 REPS1 NIBAN2
UGP2 MT-RNR1 POLR3B MIPEPP3 TUT7 BCKDHB DNAJC21 ENSG00000281010 DPY19L1 AL139280.1 SLC16A9 FAM3A ELP6 OTUD1 TRPM7 SYNGR2 ENSG00000253669 ADAM15 AP005329.3 FAM178B PHKB ZNF696 ZNRF1 C2orf68 TFIP11-DT
NKAIN4 SUPT4H1 PTGR1 SCRN2 KCTD21-AS1 ENSG00000226864 ENSG00000249967 ENSG00000224110 MIR4328 CPPED1 PPM1G AC126696.1 AC018653.1 LINC03050 ZDHHC22 ZNF540 FNDC3B AL360012.1 MPC1 ACOT1 LINC01132 ADAM19 NFKBIZ GLOD5 COMMD8
TARS2 ENSG00000271443 AC145207.2 KCNMB4 AURKA ALDH7A1 TTC17 AP001972.2 PUS10 NAP1L4 PPP1R42 TSKU-AS1 SAP30BP AC011507.1 LOC105373346 UBL4A ODAM P4HB KCTD21 PAPOLA EPHA3 TLK1 HAGH TECR YJU2B
TTTY15 BCAM WASL RNU6-648P POGK NEURL1 SIL1 TMEM165 SYN3 VAC14 LCMT1-AS2 ENSG00000259205 PPP4R1 GSC NUDT4 ACVR1B EID2B AC006116.9 ENSG00000226519 GRIK4 CDC37L1-DT AL358933.1 C8orf44 ENSG00000226419 ATP10D
SCAND3-AS1 PICALM SLC25A1 PEX14 CAMK2B ENSG00000233871 LAMC1 WDSUB1 BEND7 CYBA RNU5F-1 AL162231.2 AFF4-DT SH3PXD2A-AS1 NKTR BFAR LOC101929494 PEX1 TNPO3 GATAD2B PRDM5 YLPM1 THAP11 LOC101927769 REV3L
LOC100421093 AC243773.2 SDHAP1 CCDC9B RGS10 ARB2A RNA5SP20 RPRD1A ALG3 AC018761.4 FAM90A1 WDR36 SYNGR3 SMG1P3 ENSG00000273904 MAP3K19 GPCPD1 FBXW2 RGS16 MAMDC4 DRC4 ENSG00000270699 HMGA1 YWHAZ GXYLT2
PABPC1 AC127024.2 SLC17A9 FAM135A ARHGAP24 RSPH1 MBNL1-AS1 GABPA ARHGEF2 VKORC1 NAALADL2 NPC1 BTBD3 ENSG00000272277 RAD52 SHOC2 RABEP2 ENSG00000268100 NDUFA12 IL20 SCO2 LINC00881 ENSG00000180071 PALS2 PRICKLE3
FBXO36 LOC105377858 WT1 USP37 EPM2A ENSG00000261804 CATSPERQ ENSG00000263884 GDPGP1 TSC2 ZCWPW1 LINC01260 CIRSR LOC645967 ENSG00000148362 OSTF1 FOXP4-AS1 AC145423.2 EIF3K AC127002.2 KRT18P28 ZFAND5 WBP1 PLEKHG1 ENSG00000271985
NRAD1 ANO10 PRR11 RAB17 MIEF2 PDLIM3 IL15RA TOE1 GLYR1 REV1 RN7SKP101 BOLA1 ZNF574 TOMM34 MBD1 RAB8B NSMCE4A TEX10 BCL9 SPTBN2 LOC124906013 ATF7-AS1 ERGIC2 FIZ1 PYGO1
SPNS3 ENSG00000275559 LDHBP1 AC073842.2 HINT3 SNORD46 VMP1 ENSG00000258457 CP PDGFC UTP6 PGAP6 INTS2 ENSG00000163156 CASKIN2 ENSG00000250727 CASP8 LOC124903398 MIA2-AS1 NOL8 DELE1 LINC02945 VGLL3 CLTA PPP4C
EIF4BP8 ERLIN1 MTCL2 ATP6V1E1 ISM1 NFATC2 ENSG00000225745 MIR200B NHERF2 MARK4 UCA1 EIF4B ENSG00000258658 ENSG00000258623 AC090115.1 CEBPB-AS1 BMS1P4-AGAP5 ENSG00000265179 MNT AC020913.3 CRTAP LOC124904411 RPL23AP79 C1QTNF1 AC022929.2
DGAT2-DT ZNF799 COBL ZNF460-AS1 STIM2 CDC37L1 TMEM184A ZNF70 MIR4503 CTSE LINC03008 MYD88 UBXN4 LAMTOR5-AS1 ZNF274 MIR141 ANKRD36BP2 ANKRD46 PIGO-AS1 PTMA FBXL19 AC135279.4 LOC124903931 ENSG00000278822 MIS18A
SH3GLB2 ATP1A3 EMC1 ENSG00000253320 ACSL3 FAM86EP ENSG00000235021 RNF183 LINC00680 CLPSL2 POP1 RXYLT1 GTF2IP9 RNF212 NFIA ENSG00000279407 DNM1L NFKBIB NRBP1 HSPA1L GABARAPL1 SPTBN4 ENSG00000267905 CYFIP1 NACC2
ING3 TOP6BL P2RY1 LINC02761 ZC3H15 CSGALNACT1-AS1 LINC02984 PPP1R8 TMEM143 ME1 LINC01144 ATF7IP2 ESRP1 RYR2 HINT1 NPTX1 AC127522.1 SLC25A5 CDRT4 MT-TY TSNAX ETS1 GNPAT KIAA1143 AC010761.2
TJP1 ENSG00000240216 EFNA3 USP4 CTCF VPS9D1 PPP1R3C SPPL2A COX5B FAM90A10P ENSG00000232352 PCNX4 LCN8 SPATA18 ITGB3 CEP290 MIR200CHG CSGALNACT2-DT ARHGEF17-AS1 FUT5 ENSG00000280778 ENSG00000223559 ENSG00000280284 MIR181A2HG MLF2
TUBB8P6 DMGDH AC025262.1 AL392172.1 LINC03146 RNA5SP429 TMEM107 AMPD3 DNASE1L2 S100A14 LY6S-AS1 PKP2 RN7SL738P MACROD2 TAL2 AC074011.1 H2AC4 MGMT ENTPD5 FLG-AS1 EEA1 PRKCH AC083880.1 UGCG PCDHB4
ZNF503-AS2 PLOD1 DUSP10 WDR86-AS1 AIFM1 CDC34 AC009511.2 ENSG00000275945 DNAJB2 ADAMTS1 DPF3 ENSG00000267532 JUNB BCAS2 GPR146 SLC25A4 AC108868.2 NOBOX TMEM30A-DT RHOBTB2 CASTOR1 AIMP1 FZD9 ENSG00000279703 COIL
SEMA4B ABCB9 FAM162A LOC100507053 DCXR DYRK3 RPL6 AC009720.1 GPATCH3 NTNG1 POLR2D RIPOR1 RAB27B CAPN12 TNFAIP3 INPP5D RCN1 NEK7 GMPR2 CAMKK1 TMOD3 EEIG2 SNRNP48 LINC01508 PLS3
XG FER1L4 AC145285.6 HPRT1 AC087623.2 HSF2BP LUM RNU6-193P RBAK LINC01775 RPL21P18 PEA15 AC005614.1 ENSG00000228917 DAPK3 EIF4G3 ZNF785 SPRY4 PSD3-AS1 RPS4XP16 SRC DNAJC18 DNAAF9 MBP MIR4482
LIPT2-AS1 DNAJC14 GABRA1 ENSG00000267858 CAPNS1 ALKBH3 AC007223.1 MARCHF10 WT1-AS CTTNBP2NL SP1 AIG1 PPP1R15B TMSB10 AKR1B1 ENSG00000271578 LDAH AL669970.2 GNA13 CTBP1-DT CDCA5 PADI2 DCST2 KLHL32 CDCA7L
RNA5SP488 BACH2 LINC00972 ALG10 KPNA1 PLCB3 NPR3 ARHGEF10L TMEM87B LINC00989 ZSCAN31 ZHX1 ENSG00000253760 CCDC120 CDKN3 KCNQ1OT1 BIRC2 HEATR5A LOC124901355 BCORL1 SASS6 MIS18BP1 STX16 ITGA3 MMP7
RTTN CCNYL7 GCNT2 ZNF74 AAK1 COQ9 RANBP9 SLC39A9 FBXW4 MARVELD2 ARID4B MT2A METTL1 CLEC4OP GLI4 SERPINI1 KCNJ8 PKP1 ATRAID ENSG00000279491 PSKH1 AC012485.1 ESD THAP7 MTERF4
TNFRSF14 TNNC1 PLEKHM1P1 ATP5MF PIWIL4-AS1 IGSF5 ARPC4 PDK4 TRIM11 ENSG00000176043 HNRNPUL2-BSCL2 PLEKHG3 GJC3 TCOF1 ENSG00000248846 GRAMD1A NME4 TMC5 TK2 ENSG00000233937 CCDC196 TFF3 RNU6-411P KIF26A ZMYND19
ENSG00000258077 KRT223P ENSG00000280186 GRM4 TTL RSPH1-DT MYO1D PRAG1 YWHAE AC079305.1 RN7SL30P AC100791.1 ENSG00000260282 ENSG00000233018 CCDC191 ENSG00000238755 CCT6P3 GNA15 COMMD3 AGR2 DUSP19 SERINC5 NOSIP SNX25 LINC01962
AC133794.1 BAIAP2L2 AC104640.1 CYTH2 SCN4B IFRD1 ENSG00000283663 SRSF3 ENSG00000277096 COX10-DT USP42 AC073283.2 TRABD-AS1 ENSG00000267678 GPR143YP AL731566.3 PIERCE1 TRIP12 RRM1 SCRT1 ASB6 TMEM101 MIR6715A ACAP2 KIF26B
TULP2 CKAP4 CWC22 NPLOC4 LINC00933 ENSG00000279460 FIS1 LINC02615 XPO1 MAP3K7 BMP8A GART HMGXB4 CDCA8 MYC STAG3L3 BMF ABTB2 NTAN1 TMPRSS11BNL ZC3H3 TDRD12 TMC6 AL592164.1 MNMIP1
ENSG00000257622 TMEM134 ENSG00000266304 NOP2 ATF6B ENSG00000231170 COA6 KLF2-DT CHST11 AC105137.2 ENSG00000253553 STARD8 BLM KLHDC4 QARS1 AC092944.1 ZNF778-DT PLGRKT NME2 ENSG00000172014 NR2F1 MYO19 PITX1 ENSG00000251298 EDN1
CRMP1 GNL3 CROCC2 LINC01730 ENSG00000267416 ENSG00000279767 SMURF1 SCARNA2 WDR62 MRPS35 TSTD2 PRDX5 RING1 CATSPERG CHCHD5 ELOC DHTKD1 TNKS2 RALB MIR3681HG HECW2 IGSF9B ZBTB24 ARID4A COL4A2
AL645939.4 ZBTB5 LOC105372480 B4GALT7 AC092265.1 HSF1 MIOS CGRRF1 MIR4674 LINC01537 BTNL12P BAALC URB1 MRPS21 RPS20P15 NSA2 UBA1 DNAJC19 ZYX ANLN ENSG00000238287 LOC124903101 SIPA1 AC099542.1 NAV1
LOC124903629 PLEKHA8 TNXB KLC3 SYF2 CCNT1 ALDOA HCG27 PROSER2-AS1 DUSP23 CLDN7 TTLL5 PRORSD1P RPS6KB2 ENSG00000229143 KLHDC3 SPRYD7 PGBD2 CCDC15 AL139246.5 VPS26C SMIM2-AS1 ALOXE3 BUD31 CD2BP2
DUSP22 CAGE1 APOBEC3C PRXL2A SMIM7 CEP162 ENSG00000159239 SLC25A35 AF111169.2 ENKUR ENSG00000226435 PYCARD TUBB8P3 AC010333.3 ENSG00000268889 TRIM34 CDK6 SEMA4D AC092720.1 TCEANC PCNA PXMP4 PUF60 NDE1 KIF27
MAGEA11 MIB1 RRAGA RNH1 ADARB1 ENSG00000255267 WSB1 PMEPA1 WDR82 RASSF4 BSN-DT BRD3 AP1AR COX17 LOC124900275 HDAC9 CHMP6 ENSG00000227540 MAPKAPK5-AS1 RNFT1-DT EPS15-AS1 SPATA17 DUSP1 RASSF1-AS1 CNST
AKAP9 DYNC2LI1 MKKS MIR9-3HG PCMTD1 HMGB3P29 GZF1 AGBL5-AS1 ENSG00000233396 LINC00613 EEPD1 TLCD2 ATXN7L1 CRLF1 HOXA6 CUEDC2 ZFP14 ENSG00000268750 PLAAT1 NCLN NRP1 TUBB8P1 LRPPRC FRMD3 PLXNA2
ENSG00000226510 SNORD32A MIR1289-1 PLEKHH1 RPS2 TTC39C AL157888.1 AC011753.2 ENSG00000229666 SPATA6L DNAAF6 SNAP25 MED21 ENSG00000229473 H4C2 AGPS-DT CCDC107 AC092687.2 MICOS10-DT RAI1 FBXO45 MRPL4 RNA5SP201 HOXB2 FAM43A
ESRRG C4orf46 ZNF286B HOXC13 AL354919.2 RAI14 ZNF625 PRSS30P HOOK2 MIR3189 ARL6IP1 DCBLD1 LZTS1 AGFG1 FZD4-DT ARHGEF19 ENSG00000234690 ENSG00000225046 C8G CHCHD4 OXSR1 MAP4K4 APBB3 ENSG00000277830 ENSG00000249572
FEZ2 RN7SL496P ENSG00000267395 FAM110A MAP4K3 FAU FBN1 ENSG00000258051 RNU6-1220P LOC101929270 TMED2 CAV2-DT MYG1 LAMC2 MRE11 DEPDC1B LOC100506235 WDR93 TRIM67 RN7SL524P LMF2 UBE2J1 HDAC7 C11orf24 CLYBL
TRIM46 STAM2 ENSG00000205534 YPEL2 ENSG00000276089 ELP2 ERLNC1 VPS29 ENSG00000159216 PLA2G3 MIR210HG GMPR IRF1 SNHG10 BRMS1L TUBAP10 TMEM160 ENSG00000244619 JAG2 ENSG00000273106 ENSG00000259023 LINC01251 MT-ND2 ZNF764 ENSG00000259827
GPR35 CENPBD1P YTHDF1 HMGXB3 SPEN CLIP4 ENSG00000278324 BTD ENSG00000273129 USP10 LOC124900372 ENSG00000268230 RASGEF1B LAP3 ARL14EPP1 OSBPL8 ENSG00000271380 NCOA5 AL359258.2 AC010319.3 ENSG00000213888 PAWRP1 ENSG00000264772 ENSG00000255513 TAB3
SPC24 SPG21 SPNS2 PSMD4 NRP2 MMADHC ENSG00000280062 NOX1 CDC73 PUM1 MIR4999 RIN1 ENSG00000257225 LINC02175 ENSG00000253396 CYTH3 PBRM1 LIF ENSG00000256035 STX19 RDH11 MIR2113HG SLC25A51 SMYD4 AC125613.1
TLE5 ENSG00000233304 SLC25A20 RTL8C AC243960.3 ZBED8 ENSG00000234091 NFKB1 CNDP2 ZNF367 BICD1 KRTAP5-AS1 LL0XNC01-250H12.3 TP53TG3GP KCTD3 RTF2 RPUSD1 PGRMC2 TAOK3 CENPM OSBPL11 TSNARE1 RBM11P1 NUDT6 RANBP17
JMJD8 ENSG00000249421 SEMA3C ELOF1 MIR548U FOSL2 AC112220.2 KRT86 TCN2 NAXD KIAA0040 ENSG00000188280 USP7 ARF3 IFT57 LCN2 NAA20 CPSF7 ENSG00000257191 MSH5 C5orf34 NBPF15 STARD4 TCHHL1 ERICH6-AS1
LIG3 PFKM DRAM2 EPB41L4A-AS3 CHD8 MARK1 MT-TS2 DPP9 ENSG00000254780 DEPP1 TBC1D3P7 CLTCL1 ECH1 CCDC7 AL137802.2 LOC100507250 CCNG2 TMEM147 SPTSSB ENSG00000245059 AC010271.2 AL121761.1 OGFR-AS1 TEX26-AS2 GRAMD1B
LAMA1 SLC39A6 PSME4 PRRC1 SLC18A2-AS1 ESR1 RPS19BP1 RSRC1 PRKCQ-AS1 ENSG00000283352 MOB3B TDRKH AP5Z1 OSTM1 AC092920.1 RIMKLA LOC105372165 PITX2 GLRA3 AL358790.1 CBLC CDC42EP5 ENSG00000271855 MICAL1 LINC00477
POLR1HASP DTWD1 AC010328.1 ZSCAN29 LOC105369165 CUL9 ACYP2 ENSG00000254692 ITGA2B ACTL6B PRAF2 PPP1R1B B2M KAZALD1-DT CTF1 AC018553.2 CDC25B MRPL38 AC099509.2 JPX WDR75 IGLV6-57 FAM76A PI3 ATM
PROSER3 CHST10 TBC1D24 PIBF1 KRT18P57 MAST1 SLC24A3 SULT1B1 ENSG00000228791 STAC ATF6 AC142472.1 IGF2BP1 ZBTB9 MRPL22 AF127936.1 ALPL CLDN16 PCSK4 UBE2L5 BOP1 ENSG00000270252 ENSG00000257137 PRIMPOL IBA57
TIMELESS RPA1 ASZ1 GASK1A STARD13 BLCAP ENSG00000269896 IL17RD CARD10 SMAD2 SLC26A7 OXTR RNU6-678P RACGAP1 MIR4515 PCBP1 HM13 ENSG00000236750 ENSG00000267561 SERPINB8 RLF CENPF AL160286.3 PXT1 ENSG00000228420
DDAH2 TMOD4 CLVS1 DDAH1 ARHGAP42 CPD ATP6V0D1-DT KRAS LINC01806 TBCK ZNF486 COX16 SLC25A45 PADI3 FCSK ZNF624 ANKRD13A ENSG00000234261 TRPV6 PSMG2 ENSG00000270896 NDOR1 ZNF57 NSUN2 CD69
ENSG00000244036 AC022509.3 ZCCHC4 RN7SL668P PPP2R2B YDJC ITPR3 DCPH1 ENSG00000231653 ACTR1B BICRA-AS2 PAQR5-DT AKAP13 PDCD6IPP2 SAXO5 ZBTB20-AS4 SLC41A3 ZC2HC1C OCLN LXN PUS1 ETFRF1 PANK4 CUZD1 AC068205.2
RNF138P2 ORAI3 PPL MX1 PRPF40A ISG20 BCL2L12 BMP7 ST13 NHEJ1 MZF1 ZNF23 ISCA2 PPP1R3B ENSG00000258566 ADAMTS3 TGFB1 CFAP184 ZNF451 TUBA4A USP3 DENND6A-DT ENSG00000259066 GAGE13 PCOLCE-AS1
FRMD6 BCAT2 UBE2G2 METTL15 ENSG00000275157 KLK8 RSRP1 RAB10 DUSP28 ABHD18 RPL38 NDUFB3 RXFP1 ENSG00000224093 MYBL1 PDCD1LG2 AC008764.5 HADHB ENSG00000279691 KCNT1 AL359706.1 IL13RA1 RN7SKP193 ENSG00000225864 PPM1K-DT
LEKR1 ENSG00000254275 LOC105375743 AC025283.2 ENSG00000238279 NFS1 TEX261 MIR3929 ENSG00000237259 ENSG00000272162 NRROS CFAP157 RAD23B INPP4A DSPP LOC124900378 MAD2L1BP SDCBP EBF1 ENSG00000140650 RNA5SP46 DCUN1D5 UNC5C PWP1 ZNF710
C2orf69 ENSG00000271888 SNORA74 AC015878.2 RNU6-1013P BRINP2 ENSG00000279431 NOXA1 NR2F2 FOSL2-AS1 MMP14 ENSG00000259098 GAPDH ENSG00000280365 NCK1-DT LOC124902723 CCNYL1 BEGAIN FAIM ASAH1 PIK3AP1 C1orf54 TTR ZNF841 CA12
TMEM273 TCF7 HTATSF1 WDTC1 ENSG00000249673 LIG4 THYN1 AC007952.6 AL022313.2 AL121929.1 PLEKHG5 KRABD1 METAP1D TEX41 PSMA2 NRBF2 SACK1F ENSG00000256540 AC013565.3 ENSG00000253379 NDUFAF2 ENSG00000237004 BAZ2A IGHMBP2 AP006547.1
UGGT1 AC007029.1 METTL25B APOO FBXL15 HEIH ENSG00000229386 ENSG00000266441 SUCLA2-AS1 EMSY AC005921.2 ENSG00000257052 GALC DCAF17 RUSC1 SFT2D2 ENSG00000214369 CD36 ENSG00000254708 MIR3153 SFXN1 ADRA2C GLUD1P3 TAF1A AL160408.4
ENSG00000225173 MIR5685 ASTN2 GLT8D1 UNC45A GMPS SLF1 ERCC4 RMI1 H6PD CASC3 ENSG00000254860 NDUFB2-AS1 PALB2 ENSG00000272822 CATSPERB CCDC157 ARHGAP4 RNA5SP89 GAB1 PRIMA1 MIR3622B MS4A15 MKLN1 HSPA8
AC010327.5 ENSG00000227110 LOC107986768 CRBN PMS2 MIR762 ANKRD65 AC144831.1 SP3 ARLN ENSG00000232807 AP2B1 SAXO6 OSBPL5 TNIP1 BX284668.6 CAB39 GLDN TSLIG2 TRAF2 EMC8 TSSC4 TANC1 CACNA1E PKM
ARPC5L ACVRL1 SUGT1-DT LNCATV TTI1 SELENOM CHRAC1 BRME1 ZNF596 AP005120.1 DDX24 HDAC2 PIGN ENSG00000254973 A2M-AS1 NHERF1 SLC38A6 FCHSD1 AC018442.2 RSBN1 AL512380.2 TM2D3 ZNF480 RBMS2 SHOC1
KRABD3 TRAV8-3 EPHA4 FITM2 AL138966.2 ENSG00000279635 ANKRD12 ENSG00000259315 LINC02752 SELENOS CSP2 ENSG00000227068 ORMDL3 NCOA7-AS1 AC027682.4 EPGN NUP214 CPNE9 MTPAP AC010969.1 CH25H AC243585.1 MAP3K20 ANKMY1 MRPL2
ZIK1 ZNG1A SLU7 CYSTM1 GPR132 ENSG00000273249 BABAM2 DUX4L18 PTK2 AP3B2 ADRB1 GAS2 LEMD2 RAD54B GCA NUFIP2 CNN2 TPM1 IRGM TLL1 KLC4 EEF1DP8 HMGB1 ENSG00000253720 SACK1E
VAMP1 ENSG00000276637 AASDHPPT AC073342.2 BAZ1B GPR156 LINC01671 SHLD3 RETSAT C1orf50 MARK2 AF129075.2 NDUFAF3 TARS1 ARIH2 AZIN1 MAPK9-DT KLHL35 RNF223 AC093152.1 CAPZB HLA-V MIGA2 LRRC36 LOC101929538
SEPHS1 RPLP1 ZNF101 KCNJ5 AC093249.2 ALDH18A1 FAM120AOS ENSG00000261226 GPR78 ENSG00000247317 ENSG00000283155 SIRPB1 WDR87 AFF4 LOC124900414 ADAP2 EVA1B ENSG00000283270 ACTBL2 RNU6-380P PRR7 PCCA GPR161 PIGY GPR108
PCBP4 AL049794.2 H4C4 ENSG00000281676 TGILR POLDIP3 MIR6803 BCL7C ZNF542P ABTB3 NT5C2 MED12L HTR7 MTUS2 PFDN2 HFE SERPINB2 KLK1 PPP5D1P ENSG00000279048 RPAP2 RBBP8NL ZFP3-DT GFOD2 GRM8
GNAI1 ABCC8 CHKB-DT ATP5MJ CDIP1 GALNT6 RANBP3-DT FERMT2 AC135782.3 AC015871.4 PACSIN3 UQCRC1 ENSG00000261002 XRCC4 ENSG00000215447 LINC01852 FBXO34 NACA UBALD1 SCYL2 TINAG ZFP64 TSPAN15 CYB5R3 LINC01607
SPICE1 SUGCT AC026191.1 TMEM192 KLHL2 HES1 WWTR1-AS1 RN7SL3 SMCO4 WDR77 METTL18 RADIL ELF4 UPP1 LOC100533631 SPEG AL606970.2 RNF149 ENSG00000280161 SEPTIN8 ENSG00000267375 RHEBL1 QNG1 MACF1 KCTD20
MYADM AKIRIN1 PCNX2 AL138690.1 ENSG00000225880 RN7SL346P LOC124900428 SLC60A1 HOXB-AS3 TFB2M ZNF562 DRC9 EGR2 SLC22A15 SFXN3 NTAQ1 ENSG00000218586 APMAP ENSG00000237005 ENSG00000145075 AC011731.1 HTT SLC37A3 KMT2B TMEM14B
ENSG00000226074 CEP170B USP14 MCM4 AC009119.2 HSPBAP1 ENSG00000258754 RAI2 AP001922.2 OAS1 KLHDC2 INPP5A ESYT3 AC015818.2 HSBP1 NBEA RPP38 ENSG00000217041 MFSD2A TLE6 GPR183 INIP HMGB2 PPP1R3E AC005391.1
HSDL2 GLA STAP2 SENP6 PPIE ID2 ROBO2 ARL15 ANAPC13 PFN2 KLC2 RPS3A OSGIN1 FANCI IST1 MANEA-DT MTFR2 CHMP7 S100Z LINC01707 CCT6B PCDHGC3 CFAP95-DT PKD1L2 ENSG00000245552
NCF2 RC3H1 ATAD1 CDK12 SLC3A2 CFAP53 TUBD1 NR2F6 PIK3C2A FCRL5 SLC2A14 LOC101927993 ENSG00000237138 KLK5 RNU6-497P CTBS CKAP5 TTC39A-AS1 SARNP SUGT1P3 ENSG00000228043 ENSG00000283590 DHX32 TSN LOC124902453
PAPLN STOX1 PDE4C C5AR1 ENSG00000263212 FBN3 ZFTA GRPEL2 C3 PDSS1 RBIS PFN4 ENSG00000278480 TRAPPC4 PREP RN7SKP151 CAPN14 PPFIBP2 PAK1 CDC50A JOSD2 MIR3168 ANKIB1 ITSN2 SDHAP2
HTR1E ACER1 PCGF5 TRMT1 ENSG00000235595 ENSG00000272273 ISLR2 GUCY1A2 RNU7-38P AC098934.4 TIPIN AL117332.1 ENSG00000235497 ENSG00000276067 SH2D3A ENSG00000235237 ALG9 SLC30A6 NAIP STX6 MIA2 MIR3663 ULK2 LINC03043 KIAA2012
MTFP1 RNASET2 ENSG00000278952 ENSG00000158747 PIGV PRSS53 PRKAG1 LOC390332 ENSG00000236591 TYK2 EPDR1 PLIN5 LEMD1 PSEN1 CSRP1-AS1 TMEM117 CPOX OLIG1 LRFN2 ZFYVE16 DNMT1 AC105206.1 LAMB1 UPK2 NDUFS1
KIZ SORBS2 EHMT1 C5orf22 SRRM3 SNORD50B ENSG00000275406 AC004656.1 ENSG00000230124 PIAS3 AC104785.1 SCRIB CSTB SERTAD2 AP001267.1 AP000350.5 SLC7A6 SLC35E2B GCAT CBX1 WDHD1 STS PIK3R5 PSD4 APTR
ICA1 TAS2R1 ZNF549 RAD51 TSLIG3C ADCY5 CDC42SE1 SLC35E4 SRSF2 FEM1C RB1-DT SP2 AP006259.1 AGPAT3 TNFAIP2 BRAF EPM2AIP1 PTPRH CCNB1IP1 LRIG3-DT ENSG00000256044 RBMS3-AS3 SF3B3 ANKRD10 MACO1
WWC2-AS1 DAB1 DIAPH2-AS1 RMP64 PLEC DYNC1I2 RAB29 BCR HACD2 SMIM15 RASAL2-AS1 MIR6070 ZFP62 F7 MAP3K9-DT EFCAB7 CNPY2 ZNF491 ARF5 PSMC2 ENSG00000244239 PXDC1 PSTPIP1 MTHFD2 RNPC3-DT
IGHE GSTA4 CFP RND3 RBM8A LINC00474 GRAMD1C LINC01322 PIGT ENSG00000244573 NRG3 PAQR8 NF2 CCDC142 EHBP1 PNISR ENSG00000260101 ENSG00000156273 ENSG00000239552 RNA5SP281 SPTLC3 ITPRIP RASGRP3 EDEM1 ECHDC2
DHPS FAM86FP PPIL4 GRIN1 NOL3 NADK2 SCAANT1 LMBR1L ENSG00000260498 TPSG1 ZNF433 ZNF304 SLC2A5 RNU6-89P TP53I11 ZNF619 ZNF394 RPS11 DUSP4 ZNF550 ENSG00000272921 EHD4-AS1 AP003064.2 ENSG00000269921 AXL
PLEKHG2 RNF216 ENSG00000272772 OLR1 RNASEL ADGRF5P1 PTEN C11orf52 MSANTD4 CLCN4 CYP27A1 TOR3A AC018521.2 WHAMM ACP7 ENSG00000251537 MEA1 RNU7-96P SLC11A2 ATF2 AC116036.2 ENSG00000250256 AC008753.2 GRB7 BDKRB1
STK31 ENSG00000282413 BCAP31 ENSG00000253266 KCNAB2 ZBTB20 MARCHF3 XTBD1P3 CLCF1 VOPP1 AL133396.2 PRSS22 TMEM217 BTAF1 YWHAH-AS1 CDCA7 AC023509.3 FBXO48 FAM81B DSC2 DNAJB9 BANK1 ZNF142 FARS2 ID1
ENG PADI1 CGN YTHDF3 ENSG00000255432 OOEP CENATAC MISFA OLFML2A PPIL6 AGAP1 ZNF10 DNAJA3 SMIM30 PDZD8 ENSG00000259854 ABHD14A-ACY1 DCTN4 SOX13 HSPG2 ENSG00000232647 SUPT5H MCRIP2 GOLT1A ENSG00000227203
ENSG00000258016 ADCY3 NBN ENSG00000213530 MPP4 ZNF410 FAAH2 ARHGAP10 AC084871.1 IGFN1 ITGB1 ENSG00000228327 ZSCAN30 RPL22L1 NDUFV1 HPN AC087623.1 RN7SL736P CIMAP1A CARMIL3 ENSG00000280156 SH3GL3 LOC102724551 CEBPD RNA5SP354
GNE INSIG2 ANKMY2 AC015802.4 RAB28 NUP54 ALKBH2 ZNF2 VKORC1L1 RASAL1 ACTG1P25 GTF2IRD1P1 SULF2 AGL AC078846.1 SNAPIN BTBD19 RRBP1 HNMT PEG10 ARHGDIG ENSG00000259347 ATP23 UCP2 GALNS
OASL LINC00886 ENSG00000273537 ENSG00000186493 EARS2 RPL4 NGEF RN7SKP194 PDK1 LOC105370047 DOCK4 ASTN2-AS1 MCIDAS ENSG00000111671 CFAP45 SERPINA4 AP002815.1 BAZ2B FKBPL MLF1 MOB1A ENSG00000230834 CNNM3 CHMP3 EOLA2-DT
TNPO2 ENSG00000179082 TMEM185A LOC124903667 KCNK4 ENSG00000274293 RHEB SPAST ENSG00000241143 NCMAP PPP1R21 SMO RPS23 ENSG00000268864 ENSG00000226912 TRIM2 ENSG00000224321 ENSG00000239405 AC022154.1 TFE3 OLFM2 AMN1 MPIG6B HSH2D RNU7-103P
PRMT9 IL17REL APRT SLITRK4 MGRN1 FKBP14 C11orf98 GTF2I TRIM56 SEMA7A ARHGDIA TSEN34 MED9 ZNF787 DUSP6 TENT4A BMP2 LYNX1 STRAP IGHV3-63 TM2D2 DENND2C CIAPIN1 FRG1JP NAGA
ETFDH EXPH5 PRP4K FIBCD1 ENSG00000262728 REL-DT MUL1 MCAT COQ4 PLA2G2F PPOX SERPINB6 INPP5F PRKAA2 RNF2 PFN1 DDX19B ENSG00000273724 PRKAB2 DCUN1D3 SHISA5 KCNIP1-OT1 RAP1GAP FCGRT WDR31
CRACR2B IKBKE KIF9 ZNF227 PCDHGB7 SPHK2 PRRC2A CDK14 LINC02048 NTF3 DRC1 AC025857.2 ZZEF1 IL4I1 ARHGAP12 ENSG00000259424 RNF31 MIR6754 ELP3 AC010205.1 ESAM-AS1 DDX3P2 AC021016.3 NALT1 TIMM50
ENSG00000272524 RPS9 SNORA50C ENSG00000252230 ZNF7 MTERF3 RUFY4 TEKT1 AC106706.1 SMUG1 DAZAP1 AP000894.4 AC004223.2 AC008734.2 SLC41A3-AS1 MSANTD3 SLC35A3 TMEM50A ENSG00000281760 HLA-B NOP53 TMEM47 CHKB-CPT1B CACNA2D3-AS1 APOL1
CLSTN1 ENSG00000250658 CRISPLD2 ENSG00000261461 SERP1 CMC2 AP002478.2 H1-9P GOSR2 ATP6V1H SLC6A13 ENSG00000203497 ATG3 ZNF470-DT NAF1 CCDC122 RHBG RNVU1-31 ENSG00000203706 PEDS1-UBE2V1 XPA EPN3 MICU2 SAMD4B NAT9
LPP ENSG00000229766 PLPP1 POLR3F PLXND1 TMEM231 AKIRIN2 SFTPA2 PKN3 SLC2A6 ERF FAM149B1 CCDC106 GFRA3 ARHGEF40 CHD9 GSDMA SEMA4F PXN CCNY GLS2 NHP2 CBFB CNOT6L LOC124906343
MAST3 LINC00908 ZNF473 ENSG00000228481 SIN3A ENSG00000268858 SLC36A4 LIMD1 RHOT2 AC001226.1 ENSG00000225969 RIPK2 L3MBTL1 SLC7A6OS INO80C UBL7 VWA8-AS1 CLPTM1L IFITM10 ENSG00000279708 ALOX15 AC129510.1 AL122008.1 AC100835.1 POU2AF1
SMIM26 CHMP1B LINC00612 VSTM5 ELOVL7 FAM222A-AS1 EML4 TMEM9 ENSG00000227634 HNRNPUL2 TENT5A KY CPNE8 SYT9-AS1 F2RL1 BEND6 SLC2A4RG KIF5A NADK RPL5 NDST3 AC011511.3 AP003068.1 TRPM2 STOML2
LY6E TRAPPC12 LINC00426 GSPT1 KLHL20 INPP4B ENSG00000270775 EDEM2 PLBD2 ENSG00000228624 EPB41L4A ENSG00000224680 WSB2 OSGEPL1-AS1 ENSG00000261606 SLC39A10 AC090912.1 DENND4A TIFA EGR1 ENSG00000256155 LINC00348 ALDH3B2 DUX4L37 SEC14L1
XRN1 SEC62 XRCC3 MAPK8IP3 ENSG00000253917 RNU6-450P CFAP251 ELOVL6 VAMP5 CNNM2 ERBB3 IGSF3 RN7SKP105 KDM7A-DT DNAL1 ENSG00000180385 RBM45 ENSG00000227946 TRAK2 ENSG00000258595 SLC26A2 EFNB2 MCC CEL TTLL11
STARD10 TMA7B TRIAP1 ACSS2 AC100793.2 LRRCC1 RGMA SLC39A13 CPED1 LINC02846 TTC12 ZNF8 GSTM3 EYS AC093503.1 POP7 LOC124903074 PMFBP1 EEF1DP5 SYCE2 NAA25 ZMYND10 CCDC90B LINC01767 OCEL1
IRS1 HECA TTLL6 CHEK2 CDK13 TES ZNF384 IFT80 SFXN5 ENSG00000274114 ENSG00000258120 LARP1B TXNRD1-AS1 C16orf95 S1PR4 TTC3 CACNG8 TADA1 MIR4774 LOC100128093 PIM2 WDR20 SLC22A11 ENSG00000235756 ARL1
MIR6744 CCDC92B LHFPL7 SBNO2 EIF3D CPNE6 FDFT1 SRGAP3 IZUMO1R PMS1 MROH8 PRKD2 NUTM2B-AS1 GOLM1 C18orf32 ZNF669 LINC00869 ENSG00000259602 H2AC15 AHCYL2 CDC42BPA ENSG00000250910 AC105345.1 HAPLN1 NME6
COQ5 CHD2 CAMKK2 NCF4-AS1 CCM2 CCDC186 SLC38A11 PEMT DNAH11 MAFK COX4I1 LZTFL1 RNU6-592P MRPS27 BTN3A3 LINC00856 POLR1G SEPTIN4 KIF17 BX324167.2 SACM1L CEBPA HNRNPC TRMU ADAMTS6
LOC100132977 SNORA57 Z97653.1 ATP6V0E2 ENO1 GABPB1 RNU5F-8P RALGPS2 RPL37P18 SMIM22 ENSG00000229325 PACRG SETD3 LINC01206 TMEM11 FBLN7 SCAT8 ESPN DCUN1D2 EXOSC9 CARHSP1-DT REXO4 IFT70B L2HGDH ENSG00000255966
RSPH3 ZBTB26 BASP1 CLDND1 BRIP1 ARHGEF37 ADAD2-AS1 SCAP RPL18AP4 ARL4A PRKACA SLC25A5-AS1 DCAF10 ENSG00000256950 NUMA1-AS1 MATN3 MTARC1 ENSG00000280054 MT-TH CNN3 TMEM50B LNX1-AS2 ERICH6 TRABD TIGAR
LINC01451 BDKRB2 ENSG00000154874 LHFPL4 EAPP MSI2 DDX59-AS1 PI4K2A ENSG00000273270 ATG2A ZNF30 RN7SL63P ERC1 AKNAD1 MIR1302-4 HAS2 BEAN1 LOC388282 TMCO6 TNS2 CORO6 TFF1 LGR6 AC005786.2 ENSG00000151327
ENSG00000279809 POLR1H ATP11C PKD1 SEL1L3 ATP8A1 ATOH8 TMEM248 KIFBP ATP6V0D1 PSMB7 AP001363.2 DDX11 PGBD4 ENSG00000225642 ZNF254 MORN4 YAP1 ENSG00000244009 B3GNT8 TMOD2 ENSG00000277444 GTF3C2 LAMP3 RDH5
WNT10B NAALAD2 REEP1 GALE ENSG00000249494 SYP RAB8A SUPT6H PDE6D IL6ST-DT BRI3 RNF187 TNNT2 NRARP ENSG00000228839 SNAP47 SDHC PKP4-AS1 ZDHHC2 RNA5SP152 KALRN ENSG00000231884 RNU6ATAC11P DIAPH1-AS1 CHURC1-FNTB
ENSG00000234282 AP001453.1 COPS2 SPACA3 CTPS1 NPHS1 TUBGCP5 ECE1 AC004854.2 GALNT2 SPOPL DPF1 ENSG00000232238 AC006504.7 IFT81 SHROOM3 LINC01159 ABCG1 ENSG00000255427 RABEP1 ARHGEF9 ENSG00000280151 OR4F15 RAB6C PHAF1
ARRDC3-AS1 LOC124904917 DDR1 MATK SLC49A4 TMED9 SLCO3A1 UBE2V2 RAPGEF6 ALDH1L1-AS2 MIR5093 ENSG00000228274 AF129408.1 LNCOC1 TMEM213 MRPS25 ASCC1 ARHGEF11 NEURL3 ZNF223 SNTB2 AP000786.1 RBM12 ARMCX3 AC092431.1
ITGB5 PDGFA-DT SNX9 RBPMS2 ENTREP2 ONECUT2 CD58 CTSLP3 OLA1 CYP20A1 AL691403.2 AC243829.2 SPRY2 HSPA4L AL355526.1 FAM225A CT75 DGKZ LINC01426 AC095057.2 TRIR WARS1 GPR160 ATOSA LGALS3
AREL1 LINC02325 TRPC6P5 SEC24B CTSB CENPS-CORT HIRA TRMT11 SMIM13 GPX1 MSTO1 ENSG00000250432 IDE CEPT1 NUP35 LINC01559 MIR1302-3 WNK1 RPP25L THAP5 CTDSPL2 ZNF19 SNRPG TBC1D5 DSTN
RN7SKP11 GOT1 ENSG00000226803 NELFE PPM1F GUCD1 AC005746.2 ENSG00000253882 CDON SFN ZNF529-AS1 MRPL47 SPCS1 ENSG00000252211 LARP7 ATN1 ENTREP1 DBF4 RPS29 ENSG00000261303 TRAPPC1 ENSG00000260430 WNT6 SCNN1D RBM5
SUSD4 AP002807.1 ENSG00000260249 PEX16 ENSG00000260778 Vault ALYREF SATB2-AS1 CDKN2AIP ZNF490 SNX18 FAM156A BCAS1 CRYL1 MIR449C CCDC163 AF015720.1 UBA7 PRKCG RBBP9 MACROH2A1 UTY DOCK3 ALOX5 SH3BGR
MTSS1 SNTG2 E2F3 ENSG00000274798 PPIA RAB21 HS3ST3B1 ANKLE2 LOC101927687 GCHFR PC SLCO2A1 ITGAM ENSG00000164393 LINC01629 SLC2A10 CYP26B1 TPM3P9 C19orf48P ENSG00000278382 SLC51A CPSF6 PA2G4 DUSP11 C2orf92
NWD1 IRAG1-AS1 AP005264.1 SACK1C SLC52A3 ENSG00000224388 HHIP IYD LOC105378933 PHAX EBAG9 PTGES SMG8 CRTC3-AS1 TNFRSF8 PARP16 ENSG00000257800 ACSF3 SYPL1 SGMS1 ZC3H18 GPATCH2 METTL2A GMFB AL136115.1
C2CD5 TNNC2 SCUBE2 CEP128 NEU1 NMB NUP50 AC068831.6 MIR584 AL358779.1 DPH1 HOMER3 LINC01393 SPECC1 RAB30 AC073957.1 KDM2A MAP3K8 CDADC1 POLE3 AC008507.2 GOLGA8B BLVRB CLSTN3 CCNI
MIR210 RNU2-63P MYBPC2 RALGAPA2 PCDHB13 METTL27 C5orf46 RN7SL258P LINC00504 ZNF629 STX5-DT QTRT2 ENSG00000272086 C1orf210 GSTZ1 AC084030.1 ASH1L CLEC2D AL592071.1 SAMD4A POLD3 CYP2W1 LOC105370777 CALR ENSG00000248334
DRC8 ENSG00000232599 RNA5SP155 ABCB7 ZNF559 HIVEP2 ENSG00000217624 NDUFV1-DT RHOC BRPF1 MAP4K3-DT PCGF3-AS1 TPRKB EMP3 KNOP1 SLC60A2 RANBP6 RPA3 MGAT3 TIGD2 RN7SKP111 AP4E1 LCA5 AC092747.1 S100P

Factor: GRHL2 (grainyhead like transcription factor 2)
